Organism: Homo sapiens
Source: Probes & Drugs

Targets (12):
- CYP2C9 (cytochrome P450 family 2 subfamily C member 9): biochemical pActivity 6.2
- CYP3A4 (cytochrome P450 family 3 subfamily A member 4): biochemical pActivity 4.7
- EDNRA (endothelin receptor type A): biochemical pActivity 7.26; cellular pActivity 7.26
- EDNRB (endothelin receptor type B): cellular pActivity 4.85
- FFP: biochemical pActivity 4.3
- HPGD (15-hydroxyprostaglandin dehydrogenase): biochemical pActivity 4.4
- HSD17B10 (hydroxysteroid 17-beta dehydrogenase 10): biochemical pActivity 4.4
- KDM4E (lysine demethylase 4E): biochemical pActivity 4.45
- KMT2A (lysine methyltransferase 2A): biochemical pActivity 4.4
- LEF: biochemical pActivity 4.9
- MEN1 (menin 1): biochemical pActivity 4.4
- TSHR (thyroid stimulating hormone receptor): biochemical pActivity 4.8

Compound: BMS 182874
